GO term: prostaglandin metabolic process
Species: Mus musculus
Database: Gene Ontology annotations
Description: The chemical reactions and pathways involving prostaglandins, any of a group of biologically active metabolites which contain a cyclopentane ring due to the formation of a bond between two carbons of a fatty acid. They have a wide range of biological activities.
Identifier: GO:0006693
Synonyms: prostaglandin metabolism
Parent terms: is a prostanoid metabolic process
Child terms with annotated genes: prostaglandin biosynthetic process (22)
Aspect: biological process
Evidence codes: IBA biological aspect of ancestor; IDA direct assay; IEA electronic annotation; IMP mutant phenotype; ISO sequence orthology; ISS sequence or structural similarity; TAS traceable author statement

Genes annotated directly (14):
- Hpgds (hematopoietic prostaglandin D synthase): acts upstream of or within, IDA PMID:10824118 | involved in, IEA; ISO
- Ptges (prostaglandin E synthase): acts upstream of or within, IDA PMID:10869354
- Hpgd (hydroxyprostaglandin dehydrogenase 15 (NAD)): involved in, ISS; IBA; ISO; IEA
- Comt (catechol-O-methyltransferase): acts upstream of or within, IMP PMID:19770404
- Tnfrsf1a (tumor necrosis factor receptor superfamily, member 1a): acts upstream of or within, TAS PMID:8387893 | involved in, IEA
- Ptgr1 (prostaglandin reductase 1): involved in, IBA; ISO
- Atp6v1b1 (ATPase, H+ transporting, lysosomal V1 subunit B1): acts upstream of or within, IMP PMID:24051376
- Gsta1 (glutathione S-transferase, alpha 1 (Ya)): involved in, ISS
- Gstm1 (glutathione S-transferase, mu 1): involved in, ISS
- Cyp2s1 (cytochrome P450, family 2, subfamily s, polypeptide 1): involved in, IEA; ISO
- Pdpn (podoplanin): acts upstream of or within, IMP (occurs in lung) PMID:16869965
- Ptgr2 (prostaglandin reductase 2): involved in, IEA; ISS; IBA; ISO
- Gstp1 (glutathione S-transferase, pi 1): involved in, ISS; ISO
- Ptgs1 (prostaglandin-endoperoxide synthase 1): acts upstream of or within, IMP (occurs in intestine) PMID:10987272

Genes annotated directly: involved in, IEA (6):
- Akr1b1 (aldo-keto reductase family 1 member B)
- Akr1b7 (aldo-keto reductase family 1, member B7)
- Akr1c12 (aldo-keto reductase family 1, member C12)
- Akr1c14 (aldo-keto reductase family 1, member C14)
- Akr1c20 (aldo-keto reductase family 1, member C20)
- Akr1cl (aldo-keto reductase family 1, member C-like)

Genes annotated directly: involved in, ISO (11):
- Acox1 (acyl-Coenzyme A oxidase 1, palmitoyl)
- Ces2a (carboxylesterase 2A)
- Ces2b (carboxyesterase 2B)
- Ces2c (carboxylesterase 2C)
- Ces2e (carboxylesterase 2E)
- Ces2f (carboxylesterase 2F)
- Ces2g (carboxylesterase 2G)
- Ces2h (carboxylesterase 2H)
- Gstp2 (glutathione S-transferase, pi 2)
- Gstp3 (glutathione S-transferase pi 3)
- Ptges3 (prostaglandin E synthase 3)

Genes annotated directly: involved in, IBA (5):
Akr1c13, Akr1c18, Akr1c19, Akr1c21, Akr1c6

Further genes annotated to more specific terms (18):
- Cd74 (CD74 antigen (invariant polypeptide of major histocompatibility complex, class II antigen-associated))
- Cthrc1 (collagen triple helix repeat containing 1)
- Daglb (diacylglycerol lipase, beta)
- Mif (macrophage migration inhibitory factor (glycosylation-inhibiting factor))
- Pla2g10 (phospholipase A2, group X)
- Pla2g4a (phospholipase A2, group IVA (cytosolic, calcium-dependent))
- Pla2g4f (phospholipase A2, group IVF)
- Pnpla8 (patatin-like phospholipase domain containing 8)
- Prxl2b (peroxiredoxin like 2B)
- Ptgds (prostaglandin D2 synthase (brain))
- Ptges2 (prostaglandin E synthase 2)
- Ptges3l (prostaglandin E synthase 3 like)
- Ptgis (prostaglandin I2 (prostacyclin) synthase)
- Ptgs2 (prostaglandin-endoperoxide synthase 2)
- Sco1 (SCO1 cytochrome c oxidase assembly protein)
- Sigmar1 (sigma non-opioid intracellular receptor 1)
- Sphk1 (sphingosine kinase 1)
- Tbxas1 (thromboxane A synthase 1, platelet)
